Phenotype: inviable after spore germination, multiple cell divisions, chromosome fragmentation upon segregation
Species: Schizosaccharomyces pombe
Database: PomBase single-locus phenotype annotations
Description: A phenotype in which a spore germinates to produce a cell that undergoes two or more rounds of cell division during which chromosomes are broken during mitotic chromosome segregation, and then dies.
Identifier: FYPO:0004627
Synonyms: inviable following spore germination, multiple cell divisions, chromosome fragmentation upon segregation; inviable germinated spore, multiple cell divisions, chromosome fragmentation upon segregation; lethal after spore germination, multiple cell divisions, chromosome fragmentation upon segregation
Parent terms: is a inviable after spore germination, multiple cell divisions

Genes whose perturbation gives this phenotype (1):
- top3 (DNA topoisomerase III): top3delta (deletion, microscopy) PMID:10572171
